Phenotype: prothoracic neuron
Species: Drosophila melanogaster
Database: FlyBase phenotype annotations (phenotypic class, or the anatomical structure affected)
Description: Any neuron (FBbt:00005106) that has its soma located in some prothoracic segment (FBbt:00000017).
Identifier: FBbt:00001984
Synonyms: thoracic T1 neuron
Parent terms: is a thoracic neuron
Child terms with annotated genes: larval prothoracic lch3 neuron (1); adult fruitless vPR6 neuron (1); adult fruitless dPR1 neuron (1); adult fruitless vPR1 neuron (1)

Genes whose perturbation gives this phenotype (1):
- lush (lush): lush<1> PMID:15664171

Further genes annotated to more specific terms (2):
- gcm (glial cells missing)
- fru (fruitless)
